ankhd1
Homo sapiens, Harmonizome dataset GeneRIF Biological Term Annotations

ankyrin repeat and KH domain containing 1. This gene encodes a protein with multiple ankyrin repeat domains and a single KH-domain. The protein is thought to function as a scaffolding protein, and it may be involved in the regulation of caspases and thereby play an antiapoptotic role in cell survival. Alternative splicing results in multiple transcript variants, one of which generates a fusion transcript (MASK-BP3) with the downstream eIF4E-binding protein 3 (EIF4EBP3) gene, resulting in a protein comprised of the ANKHD1 sequence for the majority of the protein and a different C-terminus due to an alternate reading frame for the EIF4EBP3 segments. [provided by RefSeq, Sep 2010] (NCBI Entrez Gene Database, 54882)

Set type: biological term
Association: gene-biological term associations from literature-supported statements describing functions of genes
Measurement: association by literature curation

Genes (2):
- ANKHD1 (ankyrin repeat and KH domain containing 1)
- YAP1 (Yes1 associated transcriptional regulator)
